# thyroiditis

Organism: Rattus norvegicus
Source: Rat Genome Database disease ontology annotations
Evidence codes: IEP expression pattern; ISO sequence orthology

Inflammatory diseases of the THYROID GLAND. Thyroiditis can be classified into acute (THYROIDITIS, SUPPURATIVE), subacute (granulomatous and lymphocytic), chronic fibrous (Riedel's), chronic lymphocytic (HASHIMOTO DISEASE), transient (POSTPARTUM THYROIDITIS), and other AUTOIMMUNE THYROIDITIS subtypes.

Genes annotated directly (6):
- Aldob (aldolase, fructose-bisphosphate B): ISO from ClinVar PMID:15880727
- Bax (BCL2 associated X, apoptosis regulator): IEP PMID:20968180
- Gata2 (GATA binding protein 2): ISO from ClinVar PMID:25741868
- Mecp2 (methyl CpG binding protein 2): ISO from ClinVar PMID:10767337
- Rps6ka3 (ribosomal protein S6 kinase A3): ISO from ClinVar PMID:25741868
- Tbx2 (T-box transcription factor 2): ISO from ClinVar PMID:25741868

Further genes annotated to more specific terms (44):
- Il6 (interleukin 6)
- Tshr (thyroid stimulating hormone receptor)
- Tlr3 (toll-like receptor 3)
- Gjb2 (gap junction protein, beta 2)
- Cd40lg (CD40 ligand)
- Il4 (interleukin 4)
- Chd5 (chromodomain helicase DNA binding protein 5)
- Il17a (interleukin 17A)
- Mbl2 (mannose binding lectin 2)
- Col1a2 (collagen type I alpha 2 chain)
- Hspd1 (heat shock protein family D (Hsp60) member 1)
- RT1-Ba (RT1 class II, locus Ba)
- Cd40 (CD40 molecule)
- Tnfrsf8 (TNF receptor superfamily member 8)
- Cic (capicua transcriptional repressor)
- Ptpn22 (protein tyrosine phosphatase, non-receptor type 22)
- Obsl1 (obscurin like cytoskeletal adaptor 1)
- C1s (complement C1s)
- RT1-Da (RT1 class II, locus Da)
- Tnf (tumor necrosis factor)
- Zfat (zinc finger and AT hook domain containing)
- Igsf10 (immunoglobulin superfamily, member 10)
- Tnfsf8 (TNF superfamily member 8)
- Ifng (interferon gamma)
- Lrp2 (LDL receptor related protein 2)
- Il6r (interleukin 6 receptor)
- Vdr (vitamin D receptor)
- Bank1 (B-cell scaffold protein with ankyrin repeats 1)
- Fas (Fas cell surface death receptor)
- RT1-Bb (RT1 class II, locus Bb)
- Sorbs1 (sorbin and SH3 domain containing 1)
- Cat (catalase)
- Psmb9 (proteasome 20S subunit beta 9)
- Gjb1 (gap junction protein, beta 1)
- Gja1 (gap junction protein, alpha 1)
- Tbx21 (T-box transcription factor 21)
- Ctla4 (cytotoxic T-lymphocyte-associated protein 4)
- Myh7 (myosin heavy chain 7)
- Tg (thyroglobulin)
- Gata3 (GATA binding protein 3)
- Magt1 (magnesium transporter 1)
- Icam1 (intercellular adhesion molecule 1)
- Cd4 (Cd4 molecule)
- RT1-Db1 (RT1 class II, locus Db1)

Identifier: DOID:7166
Parent terms: is a thyroid gland disease; is a Inflammation
Child terms with annotated genes: autoimmune thyroiditis (44); Chronic Thyroiditis (22)
